Organism: Mus musculus
Source: Gene Ontology annotations
Aspect: molecular function
Evidence codes: IBA biological aspect of ancestor; IDA direct assay; IEA electronic annotation; ISO sequence orthology

Genes annotated directly (1):
- Carns1: enables, IDA PMID:20097752; IBA; IEA; ISO

GO term: homocarnosine synthase activity
Catalysis of the reaction: gamma-aminobutyric acid + L-histidine + ATP = H+ + homocarnosine + ADP + hydrogenphosphate.
Identifier: GO:0102102
Parent terms: is a acid-amino acid ligase activity
